oligohydramnios
Danio rerio, Alliance of Genome Resources disease annotations

A placenta disease that is characterized by a deficiency of amniotic fluid sometimes resulting in an embryonic defect through adherence between embryo and amnion.

Identifier: DOID:12215
Synonyms: antepartum oligohydramnios; oligohydramnios - delivered
Parent terms: is a placenta disease; is a Pregnancy Complications
Evidence codes: IEA electronic annotation

Associated genes (7):
- pdgfrb (platelet-derived growth factor receptor, beta polypeptide): marker via orthology, IEA based on Pdgfrb (Rno)
- pdgfaa (platelet-derived growth factor alpha polypeptide a): marker via orthology, IEA based on Pdgfa (Rno)
- pdgfba (platelet derived growth factor subunit Ba): marker via orthology, IEA based on Pdgfb (Rno)
- pdgfra (platelet-derived growth factor receptor, alpha polypeptide): marker via orthology, IEA based on Pdgfra (Rno)
- nop14 (NOP14 nucleolar protein homolog (yeast)): implicated via orthology, IEA based on NOP14 (Sce)
- pdgfab (platelet-derived growth factor alpha polypeptide b): marker via orthology, IEA based on Pdgfa (Rno)
- pdgfbb (platelet derived growth factor subunit Bb): marker via orthology, IEA based on Pdgfb (Rno)
